GO term: protein histidine kinase activity
Species: Bos taurus
Database: Gene Ontology annotations
Description: Catalysis of the reaction: ATP + protein L-histidine = ADP + protein phospho-L-histidine.
Identifier: GO:0004673
Synonyms: histidine kinase activity; protein-histidine kinase activity
Parent terms: is a protein kinase activity; is a phosphotransferase activity, nitrogenous group as acceptor
Aspect: molecular function
Evidence codes: IDA direct assay; IEA electronic annotation; ISS sequence or structural similarity

Genes annotated directly (4):
- NME3 (NME/NM23 nucleoside diphosphate kinase 3): enables, IEA
- NME2 (NME/NM23 nucleoside diphosphate kinase 2): enables, IDA PMID:12486123; IEA; ISS
- NME6 (NME/NM23 nucleoside diphosphate kinase 6): enables, IEA
- NME1 (non-metastatic cells 1, protein (NM23A) expressed in): enables, IEA; ISS
